Organism: Homo sapiens
Source: GeneSigDB
Tissue: Stem Cell
Study organism: Human
Platform: affy_U133Plus2
Source paper: PMID 18922855, Table11

Genes (100):
TNFSF9, ITGAX, IL15, HLA-DPA1, KLRF1, IL23A, CD244, IFITM2, CD160, LITAF, CXCL9, CCR9, CCR7, ITGAL, CD80, EFCAB13, GZMB, CDH18, MSN, HLA-DQB1, CCL4, CD27, ICAM1, IL6R, KIR2DL3,
KIR2DL1, TNF, TXLNA, KIR3DS1, ALCAM, CD8B, TNFRSF1B, HLA-DPB1, SELE, KIR3DL1, B3GAT1, KLRC3, PCDH18, CD300A, DPP4, PECAM1, CD28, TFR2, PDCD1, CCL3, MAL, GJB1, CD37, HLA-C, PFN1,
PILRB, ITGB2, CHL1, CCR4, GZMK, FCGR3B, NCAM1, ITGBL1, ITGB1, HLA-G, TNFSF15, CD99, CD63, NT5E, XCL2, IFNGR1, LILRB1, TRAT1, NKG7, SELL, CCR8, GZMA, FCRL3, STX10, CXCR3,
IL2RA, CXCR2, HLA-DRA, HLA-DRB1, LTB, SELPLG, CFL2, IL7R, KLRG1, IGF2R, NCR3, FN1, KIR3DL2, CCR2, FAF1, FLNA, HLA-B, KIR2DL4, H4C12, IL1A, ITGB7, KLRB1, HLA-DQA1, LAIR2, PRF1

Signature: StemCell_Kuttruff08_108genes
Table 1 Differential gene expression by NKp80+ versus NKp80? effector memory CD8 T cells
